SPINOCEREBELLAR ATAXIA 17
Homo sapiens, DisGeNET, all sources

UMLS: C1846707
Class: Disease or Syndrome

Score 0.3 or more (9):
- TBP (TATA-box binding protein)
- NQO1 (NAD(P)H quinone dehydrogenase 1)
- HMOX1 (heme oxygenase 1)
- HSPA5 (heat shock protein family A (Hsp70) member 5)
- HSPA8 (heat shock protein family A (Hsp70) member 8)
- P4HB (prolyl 4-hydroxylase subunit beta)
- ATP5F1B (ATP synthase F1 subunit beta)
- PDIA3 (protein disulfide isomerase family A member 3)
- HYOU1 (hypoxia up-regulated 1)

Score below 0.1, mostly text-mined (19):
- TSHZ1 (teashirt zinc finger homeobox 1)
- ATN1 (atrophin 1)
- AR (androgen receptor)
- PARK7 (Parkinsonism associated deglycase)
- CSF3 (colony stimulating factor 3)
- GABPA (GA binding protein transcription factor subunit alpha)
- HTT (huntingtin)
- HMGB1 (high mobility group box 1)
- HSPB1 (heat shock protein family B (small) member 1)
- RBPJ (recombination signal binding protein for immunoglobulin kappa J region)
- NFE2L2 (NFE2 like bZIP transcription factor 2)
- ATXN7 (ataxin 7)
- MANF (mesencephalic astrocyte derived neurotrophic factor)
- HAP1 (huntingtin associated protein 1)
- STUB1 (STIP1 homology and U-box containing protein 1)
- CIT (citron rho-interacting serine/threonine kinase)
- BACE1 (beta-secretase 1)
- JPH3 (junctophilin 3)
- MIR29A (microRNA 29a)
